Organism: Homo sapiens
Source: Enrichr library Rare Diseases AutoRIF Gene Lists
Set type: genes associated with a disease
Resource: https://amp.pharm.mssm.edu/geneshot/

Genes (57):
- SLC6A8 (solute carrier family 6 member 8)
- NUCLEOLIN (nucleolin multifunctional protein)
- FGFR2 (fibroblast growth factor receptor 2)
- BCR (BCR activator of RhoGEF and GTPase)
- ARG2 (arginase 2)
- ROM1 (retinal outer segment membrane protein 1)
- AGA (aspartylglucosaminidase)
- MSC (musculin)
- ASL (argininosuccinate lyase)
- C9 (complement C9)
- GAA (alpha glucosidase)
- HDAC3 (histone deacetylase 3)
- ATP8B1 (ATPase phospholipid transporting 8B1)
- PCNA (proliferating cell nuclear antigen)
- RPE (ribulose-5-phosphate-3-epimerase)
- OAT (ornithine aminotransferase)
- SP1 (Sp1 transcription factor)
- SLC25A15 (solute carrier family 25 member 15)
- REN (renin)
- PRODH (proline dehydrogenase 1)
- LAT2 (linker for activation of T cells family member 2)
- CRP (C-reactive protein)
- STRADA (STE20 related adaptor alpha)
- NF1 (neurofibromin 1)
- CHM (CHM Rab escort protein)
- PRPH (peripherin)
- ASPH (aspartate beta-hydroxylase)
- HDAC1 (histone deacetylase 1)
- VEGFA (vascular endothelial growth factor A)
- RPE65 (retinoid isomerohydrolase RPE65)
- ABO (ABO, alpha 1-3-N-acetylgalactosaminyltransferase and alpha 1-3-galactosyltransferase)
- LAT (linker for activation of T cells)
- PDE6C (phosphodiesterase 6C)
- HNF4A (hepatocyte nuclear factor 4 alpha)
- GATM (glycine amidinotransferase)
- PIP (prolactin induced protein)
- SLC7A8 (solute carrier family 7 member 8)
- ALDH4A1 (aldehyde dehydrogenase 4 family member A1)
- HRC (histidine rich calcium binding protein)
- ERG (ETS transcription factor ERG)
- TAT (tyrosine aminotransferase)
- DKK1 (dickkopf Wnt signaling pathway inhibitor 1)
- DPYD (dihydropyrimidine dehydrogenase)
- ICAM1 (intercellular adhesion molecule 1)
- CIT (citron rho-interacting serine/threonine kinase)
- G6PD (glucose-6-phosphate dehydrogenase)
- OTC (ornithine transcarbamylase)
- CGA (glycoprotein hormones, alpha polypeptide)
- TYR (tyrosinase)
- GAMT (guanidinoacetate N-methyltransferase)
- ABCB11 (ATP binding cassette subfamily B member 11)
- ABCA4 (ATP binding cassette subfamily A member 4)
- SLC7A5 (solute carrier family 7 member 5)
- SLCO2A1 (solute carrier organic anion transporter family member 2A1)
- POLE (DNA polymerase epsilon, catalytic subunit)
- CYP24A1 (cytochrome P450 family 24 subfamily A member 1)
- NDP (norrin cystine knot growth factor NDP)

Gene set: Ornithine aminotransferase deficiency
